# otic pre-placode

Organism: Mus musculus
Source: Alliance of Genome Resources curated wild-type expression
Aspect: anatomical structure

Genes expressed here (3):
- Dlx5 (distal-less homeobox 5): (TS13, RNA in situ) PMID:18703040
- Pax2 (paired box 2): (TS12, RNA in situ) PMID:16452098; (TS13, RNA in situ) PMID:16452098
- Pax8 (paired box 8): (TS13, RNA in situ) PMID:16452098

Identifier: EMAPA:36764
Parent terms: is a pre-placodal region
